# protein serine/threonine phosphatase complex

Organism: Homo sapiens
Source: miEAA, miRPathDB GO Cellular component mature

microRNAs (7):
hsa-miR-101-3p, hsa-miR-17-5p, hsa-miR-1914-3p, hsa-miR-30a-5p, hsa-miR-323a-3p, hsa-miR-494-3p, hsa-miR-548ao-3p
